# drug psychosis

Organism: Drosophila melanogaster
Source: Alliance of Genome Resources disease annotations
Evidence codes: IEA electronic annotation

Associated genes (8):
- Dop2R (Dopamine 2-like receptor): marker via orthology, IEA based on Drd2 (Rno)
- CG32683 (uncharacterized protein): marker via orthology, IEA based on Arrb2 (Rno)
- krz (kurtz): marker via orthology, IEA based on Arrb2 (Rno)
- Arr1 (Arrestin 1): marker via orthology, IEA based on Arrb2 (Rno)
- Arr2 (Arrestin 2): marker via orthology, IEA based on Arrb2 (Rno)
- AstC-R2 (Allatostatin C receptor 2): implicated via orthology, IEA based on OPRM1 (Hsa)
- Eaat2 (Excitatory amino acid transporter 2): implicated via orthology, IEA based on SLC1A2 (Hsa)
- Gad1 (Glutamic acid decarboxylase 1): marker via orthology, IEA based on Gad1 (Rno) | implicated via orthology, IEA based on GAD1 (Hsa), GAD2 (Hsa)

Identifier: DOID:1742
Synonyms: drug-induced psychosis; drug-induced psychotic disorder
Parent terms: is a drug-induced mental disorder
